# ASPH

Organism: Homo sapiens
Source: miEAA, NPInter precursor

microRNAs (6):
- hsa-mir-122
- hsa-mir-194-2
- hsa-mir-206
- hsa-mir-411
- hsa-mir-448
- hsa-mir-6807
